Organism: Homo sapiens
Source: Harmonizome dataset GO Cellular Component Annotations 2025
Set type: cellular component
Association: gene-cellular component associations from curated gene annotations
Measurement: association by literature curation

Genes (14):
- DR1 (down-regulator of transcription 1)
- KAT14 (lysine acetyltransferase 14)
- KAT2A (lysine acetyltransferase 2A)
- KAT2B (lysine acetyltransferase 2B)
- MAP3K7 (mitogen-activated protein kinase kinase kinase 7)
- MBIP (MAP3K12 binding inhibitory protein 1)
- POLE3 (DNA polymerase epsilon 3, accessory subunit)
- POLE4 (DNA polymerase epsilon 4, accessory subunit)
- SGF29 (SAGA complex associated factor 29)
- TADA2A (transcriptional adaptor 2A)
- TADA3 (transcriptional adaptor 3)
- WDR5 (WD repeat domain 5)
- YEATS2 (YEATS domain containing 2)
- ZZZ3 (zinc finger ZZ-type containing 3)

Set: ATAC complex
Link: http://amigo.geneontology.org/amigo/term/GO:0140672
